Organism: Homo sapiens
Source: miEAA, NPInter mature

microRNAs (10):
- hsa-miR-1307-3p
- hsa-miR-153-3p
- hsa-miR-191-3p
- hsa-miR-3168
- hsa-miR-423-3p
- hsa-miR-4294
- hsa-miR-4320
- hsa-miR-448
- hsa-miR-548d-3p
- hsa-miR-924

microRNA set: TAGLN3
